Organism: Homo sapiens
Source: Enrichr library GO Biological Process 2026
Set type: genes annotated to a Gene Ontology biological process
Resource: http://www.geneontology.org/

Genes (52):
ATM ATR ATRIP BRIP1 CAMSAP3 CDC45 CDC5L CDC6 CDT1 CEP63 CHEK1 CHEK2 CLOCK CLSPN DNA2 DONSON DOT1L DTX3L E2F1 ERCC6 FBXO6 GNB1L H2AX HINFP HUS1
HUS1B INTS7 LYN MAP3K20 MDC1 NBN PARP9 PRPF19 RAD1 RAD17 RAD9A RAD9B RFC2 RFC3 RFC4 RFC5 RHNO1 RPA4 SETMAR STK38 TIMELESS TIPIN TIPRL TOPBP1 TP53BP1
UFL1 USP28

Set: DNA Integrity Checkpoint Signaling (GO:0031570)
